Gene set: Raynaud Phenomenon
Species: Homo sapiens
Database: Enrichr library DisGeNET
Set type: genes associated with a disease
Resource: https://www.disgenet.org

Genes (20):
ADA2, AGXT, BW61, COL4A1, EDN1, GSTM1, GSTT1, HLA-DRB1, IFNA2, IL1A, IL1B, LBR, PRH1, PRH2, RNF125, RNPC3, SPARC, SSB, TREX1, TRIM21
